PGLYRP3 (Homo sapiens): relations recorded in curated interaction databases

PGLYRP3 interacts with ART5 (BioGRID) [PMID 33961781]; B4GALT5 (BioGRID) [PMID 33961781]; CCT5 (IntAct) [PMID 32814053]; CIDEB (IntAct/BioGRID) [PMID 32296183]; CTSD (IntAct) [PMID 32814053]; CTSO (BioGRID) [PMID 33961781]; DHTKD1 (IntAct/BioGRID) [PMID 26186194, 28514442, 33961781]; FAM209A (IntAct/BioGRID) [PMID 32296183]; GRN (IntAct) [PMID 32814053]; HSD17B14 (IntAct/BioGRID) [PMID 32296183]; HSPB1 (IntAct) [PMID 32814053]; KIF1B (IntAct) [PMID 32814053]; KRT34 (IntAct/BioGRID) [PMID 32296183]; MICA (IntAct/BioGRID) [PMID 26186194, 28514442]; NEFL (IntAct) [PMID 32814053]; P4HB (BioGRID) [PMID 33961781]; PRKN (IntAct) [PMID 32814053]; PRPS1 (IntAct) [PMID 32814053]; TRIM68 (BioGRID) [PMID 33961781]; WFS1 (IntAct) [PMID 32814053].